microRNA set: UAAUACA
Species: Homo sapiens
Database: miEAA, miRBase Seed family mature

microRNAs (2):
- hsa-miR-374c-5p
- hsa-miR-655-3p
